Organism: Mus musculus
Source: DoRothEA
Confidence scale: A (highest, curated) to E (lowest, predicted from motifs or co-expression)

Confidence A, positive mode of regulation (16):
Ifna5, Ifna1, Ifna4, Ifna12, Ifnb1, Ifna7, Ifna14, Ifnab, Ifna13, Ifna9, Ifna16, Ifna2, Ifna11, Ifna6, Cxcl10, Ifna15

Transcription factor: Irf7 (interferon regulatory factor 7)
